abnormal establishment of epithelial cell planar polarity
Xenopus laevis, Xenbase phenotype annotations

Abnormal establishment of epithelial cell planar polarity.

Identifier: XPO:0131712

Genes whose perturbation gives this phenotype (4):
- vangl2.L (VANGL planar cell polarity protein 2 L homeolog): mRNA injection PMID:26904945
- cfap298.S (cilia and flagella associated protein 298 S homeolog): morpholino injection PMID:26904945
- cfap298.L (cilia and flagella associated protein 298 L homeolog): morpholino injection PMID:26904945
- vangl2.S (VANGL planar cell polarity protein 2 S homeolog): mRNA injection PMID:26904945
